Organism: Homo sapiens
Source: Harmonizome dataset GO Biological Process Annotations 2023
Set type: biological process
Association: gene-biological process associations from curated gene annotations
Measurement: association by literature curation

Genes (10):
- METAP1D (methionyl aminopeptidase type 1D, mitochondrial)
- ATP7A (ATPase copper transporting alpha)
- METAP2 (methionyl aminopeptidase 2)
- FKBP10 (FKBP prolyl isomerase 10)
- APOA2 (apolipoprotein A2)
- APOA1 (apolipoprotein A1)
- PFDN1 (prefoldin subunit 1)
- METAP1 (methionyl aminopeptidase 1)
- TTLL4 (tubulin tyrosine ligase like 4)
- FKBP7 (FKBP prolyl isomerase 7)

Gene set: peptidyl-amino acid modification
The alteration of an amino acid residue in a peptide. (Gene Ontology, GO_0018193)
Link: http://amigo.geneontology.org/amigo/term/GO_0018193
